Disease: amyloidosis
Species: Saccharomyces cerevisiae S288C
Database: Alliance of Genome Resources disease annotations
Description: A disease of metabolism that is characterized by extracellular tissue deposition of mis-folded amyloid fibrils built up by twisted protofilaments, deposited in the spaces between the cells of vital organs, causing disruption of organ tissue structure and function. These deposits may result in a wide range of clinical manifestations depending upon their type, location, and the amount of deposition.
Identifier: DOID:9120
Synonyms: amyloid disease; amyloidoses
Parent terms: is a Proteostasis Deficiencies
Child terms with annotated genes: Familial Amyloidosis (2); Amyloid Neuropathies (1); cerebral amyloid angiopathy (1)
Evidence codes: IEA electronic annotation

Associated genes (1):
- AAT2 (aspartate transaminase AAT2): implicated via orthology, IEA based on GOT1 (Hsa)

Further genes annotated to more specific terms (3):
YLR001C, AQY1, POL1
